# TEPOXALIN

Organism: Homo sapiens
Source: DSigDB
Evidence: PubChem bioassay activity

Targets (3):
- NR1H4 (nuclear receptor subfamily 1 group H member 4): Ratio Potency (uM) 22.3821 uM
- PPARG (peroxisome proliferator activated receptor gamma): Potency 3.7575 uM
- VDR (vitamin D receptor): Potency 21.3138 uM
